Organism: Homo sapiens
Source: Harmonizome dataset Pathway Commons Protein-Protein Interactions
Set type: interacting protein
Association: protein-protein associations from low-throughput or high-throughput protein-protein interaction data
Measurement: association by data aggregation

Genes (97):
- AASDHPPT (aminoadipate-semialdehyde dehydrogenase-phosphopantetheinyl transferase)
- AHCYL2 (adenosylhomocysteinase like 2)
- AKAP11 (A-kinase anchoring protein 11)
- ALKBH2 (alkB homolog 2, alpha-ketoglutarate dependent dioxygenase)
- ANKRD17 (ankyrin repeat domain 17)
- ARL2 (ARF like GTPase 2)
- ATG7 (autophagy related 7)
- BAG2 (BAG cochaperone 2)
- BLNK (B cell linker)
- C11orf58 (chromosome 11 open reading frame 58)
- CCT2 (chaperonin containing TCP1 subunit 2)
- CCT3 (chaperonin containing TCP1 subunit 3)
- CCT4 (chaperonin containing TCP1 subunit 4)
- CCT5 (chaperonin containing TCP1 subunit 5)
- CCT6A (chaperonin containing TCP1 subunit 6A)
- CCT7 (chaperonin containing TCP1 subunit 7)
- CCT8 (chaperonin containing TCP1 subunit 8)
- CDCA4 (cell division cycle associated 4)
- CHEK1 (checkpoint kinase 1)
- CNN3 (calponin 3)
- CSNK2A1 (casein kinase 2 alpha 1)
- CSNK2B (casein kinase 2 beta)
- CTTN (cortactin)
- CWC15 (CWC15 spliceosome associated protein)
- DDX24 (DEAD-box helicase 24)
- DEPDC7 (DEP domain containing 7)
- DMWD (DM1 locus, WD repeat containing)
- DNAJC9 (DnaJ heat shock protein family (Hsp40) member C9)
- EPB41L3 (erythrocyte membrane protein band 4.1 like 3)
- FARSB (phenylalanyl-tRNA synthetase subunit beta)
- FTO (FTO alpha-ketoglutarate dependent dioxygenase)
- GFM1 (G elongation factor mitochondrial 1)
- GFM2 (GTP dependent ribosome recycling factor mitochondrial GFM2)
- GNPAT (glyceronephosphate O-acyltransferase)
- GPATCH4 (G-patch domain containing 4 (gene/pseudogene))
- GPHN (gephyrin)
- GPN3 (GPN-loop GTPase 3)
- GYS1 (glycogen synthase 1)
- HCFC1 (host cell factor C1)
- HOXB9 (homeobox B9)
- HOXC9 (homeobox C9)
- HSPD1 (heat shock protein family D (Hsp60) member 1)
- LARP7 (La ribonucleoprotein 7, transcriptional regulator)
- LRRC1 (leucine rich repeat containing 1)
- MEPCE (methylphosphate capping enzyme)
- MICU1 (mitochondrial calcium uptake 1)
- MRPL15 (mitochondrial ribosomal protein L15)
- MRPL41 (mitochondrial ribosomal protein L41)
- MRPL44 (mitochondrial ribosomal protein L44)
- MRPL58 (mitochondrial ribosomal protein L58)
- MRPL9 (mitochondrial ribosomal protein L9)
- MRPS11 (mitochondrial ribosomal protein S11)
- MRPS16 (mitochondrial ribosomal protein S16)
- MRPS21 (mitochondrial ribosomal protein S21)
- MRPS31 (mitochondrial ribosomal protein S31)
- NRDC (nardilysin convertase)
- NUP188 (nucleoporin 188)
- NUP93 (nucleoporin 93)
- PARK7 (Parkinsonism associated deglycase)
- PARP1 (poly(ADP-ribose) polymerase 1)
- PDCD2L (programmed cell death 2 like)
- PEX5 (peroxisomal biogenesis factor 5)
- PIN1 (peptidylprolyl cis/trans isomerase, NIMA-interacting 1)
- PLS3 (plastin 3)
- POLR2G (RNA polymerase II subunit G)
- PPM1G (protein phosphatase, Mg2+/Mn2+ dependent 1G)
- PPP2CA (protein phosphatase 2 catalytic subunit alpha)
- PPP2R1A (protein phosphatase 2 scaffold subunit Aalpha)
- PPP2R1B (protein phosphatase 2 scaffold subunit Abeta)
- PPP2R2B (protein phosphatase 2 regulatory subunit Bbeta)
- PPP2R2D (protein phosphatase 2 regulatory subunit Bdelta)
- PRPF31 (pre-mRNA processing factor 31)
- PSME3IP1 (proteasome activator subunit 3 interacting protein 1)
- RAD54L2 (RAD54 like 2)
- RAF1 (Raf-1 proto-oncogene, serine/threonine kinase)
- RANGAP1 (Ran GTPase activating protein 1)
- RNF138 (ring finger protein 138)
- RNH1 (ribonuclease/angiogenin inhibitor 1)
- RRBP1 (ribosome binding protein 1)
- SART1 (spliceosome associated factor 1, recruiter of U4/U6.U5 tri-snRNP)
- SCRIB (scribble planar cell polarity protein)
- SDE2 (spliceosome associated SDE2)
- SLC25A3 (solute carrier family 25 member 3)
- SLC5A3 (solute carrier family 5 member 3)
- SLX1B (structure-specific endonuclease subunit SLX1B)
- SLX4 (SLX4 structure-specific endonuclease subunit)
- TBC1D4 (TBC1 domain family member 4)
- TBCD (tubulin folding cofactor D)
- TCOF1 (treacle ribosome biogenesis factor 1)
- TCP1 (t-complex 1)
- TK1 (thymidine kinase 1)
- TTLL12 (tubulin tyrosine ligase like 12)
- UBA5 (ubiquitin like modifier activating enzyme 5)
- UBC (ubiquitin C)
- UBE2O (ubiquitin conjugating enzyme E2 O)
- UBR5 (ubiquitin protein ligase E3 component n-recognin 5)
- ZNF282 (zinc finger protein 282)

Gene set: PPP2R2C
protein phosphatase 2, regulatory subunit B, gamma. The product of this gene belongs to the phosphatase 2 regulatory subunit B family. Protein phosphatase 2 is one of the four major Ser/Thr phosphatases, and it is implicated in the negative control of cell growth and division. It consists of a common heteromeric core enzyme, which is composed of a catalytic subunit and a constant regulatory subunit, that associates with a variety of regulatory subunits. The B regulatory subunit might modulate substrate selectivity and catalytic activity. This gene encodes a gamma isoform of the regulatory subunit B55 subfamily. Alternatively spliced transcript variants encoding different isoforms have been identified. [provided by RefSeq, Jul 2008] (NCBI Entrez Gene Database, 5522)
Link: http://www.ncbi.nlm.nih.gov/gene/5522
